# CDP-diacylglycerol-serine O-phosphatidyltransferase activity

Organism: Rattus norvegicus
Source: Gene Ontology annotations
Aspect: molecular function
Evidence codes: IEA electronic annotation; ISO sequence orthology

Catalysis of the reaction: CDP-diacylglycerol + L-serine = CMP + O-sn-phosphatidyl-L-serine.

Genes annotated directly (1):
- Ptdss2 (phosphatidylserine synthase 2): enables, IEA; ISO

Identifier: GO:0003882
Parent terms: is a CDP-alcohol phosphatidyltransferase activity
